Relations of Homo sapiens NIBAN3 in MSigDB transcription factor motif sets, through Pathway Commons

NIBAN3 has its expression controlled by RUNX1; RUNX2.